radial spoke head 1
Gallus gallus, Gene Ontology annotations

The portion of the radial spoke 1 that is orthogonal to the elongated stalk and which projects towards the central pair of microtubules within the ciliary axoneme.

Identifier: GO:0120336
Synonyms: radial spokehead 1
Parent terms: is a radial spoke head; part of radial spoke 1
Aspect: cellular component
Evidence codes: IEA electronic annotation

Genes annotated directly (1):
- RSPH1 (radial spoke head 1 homolog): part of, IEA
